Organism: Mus musculus
Source: singleCellBase
Tissue: Gland

Markers, PMID 30283141 (2):
- Fn1 (fibronectin 1)
- Vim (vimentin)

Cell type: Stromal cells, Gland
Papers: Single-cell transcriptomics of 20 Mouse organs creates a Tabula Muris
